Gene list: KEGG_SULFUR_METABOLISM
Species: Homo sapiens
Database: MSigDB 2026.2.Hs, KEGG legacy pathways
Description: Sulfur metabolism
Exact source: hsa00920

Members (13):
- BPNT1 (3'(2'), 5'-bisphosphate nucleotidase 1)
- CHST11 (carbohydrate sulfotransferase 11)
- CHST12 (carbohydrate sulfotransferase 12)
- CHST13 (carbohydrate sulfotransferase 13)
- PAPSS1 (3'-phosphoadenosine 5'-phosphosulfate synthase 1)
- PAPSS2 (3'-phosphoadenosine 5'-phosphosulfate synthase 2)
- SULT1A1 (sulfotransferase family 1A member 1)
- SULT1A2 (sulfotransferase family 1A member 2)
- SULT1A3 (sulfotransferase family 1A member 3)
- SULT1A4 (sulfotransferase family 1A member 4)
- SULT1E1 (sulfotransferase family 1E member 1)
- SULT2B1 (sulfotransferase family 2B member 1)
- SUOX (sulfite oxidase)
